Marsili syndrome
Xenopus tropicalis, Alliance of Genome Resources disease annotations

A syndrome that is characterized by a lowered ability to sense pain, to experience temperature, and to sweat and that has material basis in heterozygous mutation in the ZFHX2 gene on chromosome 14q11.

Identifier: DOID:0081075
Synonyms: Congenital Analgesia, Autosomal Dominant; Indifference to Pain, Congenital, Autosomal Dominant; INSENSITIVITY TO PAIN, CONGENITAL, AUTOSOMAL DOMINANT; MARSIS
Parent terms: is a hereditary sensory and autonomic neuropathy; is a autosomal dominant disease; is a Congenital Pain Insensitivity
Evidence codes: IEA electronic annotation

Associated genes (1):
- zfhx2 (zinc finger homeobox 2): implicated via orthology, IEA based on ZFHX2 (Hsa), Zfhx2 (Mmu)
